Gene set: Intercalated Cells
Species: Homo sapiens
Database: Enrichr library PanglaoDB Augmented 2021
Set type: marker genes of a cell type
Resource: https://panglaodb.se/

Genes (118):
- ADGRF1 (adhesion G protein-coupled receptor F1)
- ADGRF5 (adhesion G protein-coupled receptor F5)
- AGBL4 (AGBL carboxypeptidase 4)
- ALDH1L1 (aldehyde dehydrogenase 1 family member L1)
- ANKRD66 (ankyrin repeat domain 66)
- AP1S3 (adaptor related protein complex 1 subunit sigma 3)
- AQP2 (aquaporin 2)
- AQP5 (aquaporin 5)
- AQP6 (aquaporin 6)
- ATP13A5 (ATPase 13A5)
- ATP6V0A4 (ATPase H+ transporting V0 subunit a4)
- ATP6V0D2 (ATPase H+ transporting V0 subunit d2)
- ATP6V1B1 (ATPase H+ transporting V1 subunit B1)
- ATP6V1C2 (ATPase H+ transporting V1 subunit C2)
- ATP6V1G3 (ATPase H+ transporting V1 subunit G3)
- AVPR1A (arginine vasopressin receptor 1A)
- BBOX1 (gamma-butyrobetaine hydroxylase 1)
- BPIFB1 (BPI fold containing family B member 1)
- BSND (barttin CLCNK type accessory subunit beta)
- CACNA1D (calcium voltage-gated channel subunit alpha1 D)
- CCDC30 (coiled-coil domain containing 30)
- CCDC40 (coiled-coil domain 40 molecular ruler complex subunit)
- CCDC60 (coiled-coil domain containing 60)
- CFAP221 (cilia and flagella associated protein 221)
- CFAP61 (cilia and flagella associated protein 61)
- CFAP65 (cilia and flagella associated protein 65)
- CIMIP6 (ciliary microtubule inner protein 6)
- CLCNKA (chloride voltage-gated channel Ka)
- CLCNKB (chloride voltage-gated channel Kb)
- CLDN16 (claudin 16)
- CLDN8 (claudin 8)
- COL28A1 (collagen type XXVIII alpha 1 chain)
- CX3CL1 (C-X3-C motif chemokine ligand 1)
- CYP4B1 (cytochrome P450 family 4 subfamily B member 1)
- CYP4Z1 (cytochrome P450 family 4 subfamily Z member 1)
- DCDC1 (doublecortin domain containing 1)
- DMRT2 (doublesex and mab-3 related transcription factor 2)
- DNAAF1 (dynein axonemal assembly factor 1)
- DNAH2 (dynein axonemal heavy chain 2)
- DNAH7 (dynein axonemal heavy chain 7)
- DNAH9 (dynein axonemal heavy chain 9)
- EFHC1 (EF-hand domain containing 1)
- EGF (epidermal growth factor)
- ELF5 (E74 like ETS transcription factor 5)
- EPB41L4A (erythrocyte membrane protein band 4.1 like 4A)
- ERBB4 (erb-b2 receptor tyrosine kinase 4)
- ESRRG (estrogen related receptor gamma)
- EXPH5 (exophilin 5)
- FAM227A (family with sequence similarity 227 member A)
- FMO2 (flavin containing dimethylaniline monoxygenase 2)
- FMO6P (flavin containing dimethylaniline monoxygenase 6, pseudogene)
- FOXI1 (forkhead box I1)
- FRK (fyn related Src family tyrosine kinase)
- FXYD2 (FXYD domain containing ion transport regulator 2)
- GGT6 (gamma-glutamyltransferase 6)
- HYDIN (HYDIN axonemal central pair apparatus protein)
- INSRR (insulin receptor related receptor)
- ITGB8 (integrin subunit beta 8)
- JAG1 (jagged canonical Notch ligand 1)
- KCNJ16 (potassium inwardly rectifying channel subfamily J member 16)
- KLK11 (kallikrein related peptidase 11)
- MAP3K13 (mitogen-activated protein kinase kinase kinase 13)
- MUC15 (mucin 15, cell surface associated)
- MUC20 (mucin 20, cell surface associated)
- NEK5 (NIMA related kinase 5)
- NPHP1 (nephrocystin 1)
- NPHS2 (NPHS2 stomatin family member, podocin)
- NWD1 (NACHT and WD repeat domain containing 1)
- OPHN1 (oligophrenin 1)
- OXGR1 (oxoglutarate receptor 1)
- P2RY14 (purinergic receptor P2Y14)
- PACRG (parkin coregulated)
- PDZD2 (PDZ domain containing 2)
- PIGR (polymeric immunoglobulin receptor)
- PLA2R1 (phospholipase A2 receptor 1)
- PPIL6 (peptidylprolyl isomerase like 6)
- PROM2 (prominin 2)
- PTPRT (protein tyrosine phosphatase receptor type T)
- RERG (RAS like estrogen regulated growth inhibitor)
- RGS22 (regulator of G protein signaling 22)
- RHBG (Rh family B glycoprotein)
- RHCG (Rh family C glycoprotein)
- RP1 (RP1 axonemal microtubule associated)
- RSPH3 (radial spoke head 3)
- SCIN (scinderin)
- SCNN1B (sodium channel epithelial 1 subunit beta)
- SCNN1G (sodium channel epithelial 1 subunit gamma)
- SLC13A2 (solute carrier family 13 member 2)
- SLC22A12 (solute carrier family 22 member 12)
- SLC22A6 (solute carrier family 22 member 6)
- SLC22A8 (solute carrier family 22 member 8)
- SLC26A11 (solute carrier family 26 member 11)
- SLC26A4 (solute carrier family 26 member 4)
- SLC34A2 (solute carrier family 34 member 2)
- SLC4A1 (solute carrier family 4 member 1 (Diego blood group))
- SLC4A8 (solute carrier family 4 member 8)
- SLC5A8 (solute carrier family 5 member 8)
- SLC60A1 (solute carrier family 60 member 1)
- SLC9A4 (solute carrier family 9 member A4)
- SNTN (sentan, cilia apical structure protein)
- SPAG17 (sperm associated antigen 17)
- SPATA17 (spermatogenesis associated 17)
- TACC2 (transforming acidic coiled-coil containing protein 2)
- TCTN1 (tectonic family member 1)
- TMEM150C (transmembrane protein 150C)
- TMEM174 (transmembrane protein 174)
- TMEM213 (transmembrane protein 213)
- TMPRSS4 (transmembrane serine protease 4)
- TP53AIP1 (tumor protein p53 regulated apoptosis inducing protein 1)
- UGT2A1 (UDP glucuronosyltransferase family 2 member A1 complex locus)
- UMOD (uromodulin)
- VTCN1 (V-set domain containing T cell activation inhibitor 1)
- VWA3B (von Willebrand factor A domain containing 3B)
- WDR31 (WD repeat domain 31)
- WDR93 (WD repeat domain 93)
- WFDC2 (WAP four-disulfide core domain 2)
- ZBTB7C (zinc finger and BTB domain containing 7C)
- ZNF750 (zinc finger protein 750)
